# Hyperoxia

Organism: Homo sapiens
Source: Rat Genome Database disease ontology annotations
Evidence codes: EXP inferred from experiment; IDA direct assay; IMP mutant phenotype; ISO sequence orthology

An abnormal increase in the amount of oxygen in the tissues and organs.

Genes annotated directly (61):
- ALOX5 (arachidonate 5-lipoxygenase): ISO PMID:12490039
- CYP1A1 (cytochrome P450 family 1 subfamily A member 1): EXP from CTD PMID:24893714; ISO PMID:15123765; ISO PMID:8267628
- ACE (angiotensin I converting enzyme): ISO PMID:21791939
- TGFB1 (transforming growth factor beta 1): IMP PMID:18245268; ISO PMID:18353229; ISO PMID:20220550
- TACR1 (tachykinin receptor 1): ISO PMID:19633070
- MC1R (melanocortin 1 receptor): ISO PMID:8110467
- CXCL2 (C-X-C motif chemokine ligand 2): ISO PMID:20220550
- MT3 (metallothionein 3): ISO PMID:15680347
- NQO1 (NAD(P)H quinone dehydrogenase 1): ISO PMID:21551015
- MMP9 (matrix metallopeptidase 9): ISO PMID:15128910; ISO PMID:18658276
- GOT1 (glutamic-oxaloacetic transaminase 1): ISO PMID:20049628
- ICAM1 (intercellular adhesion molecule 1): ISO PMID:20237791
- IGFBP2 (insulin like growth factor binding protein 2): ISO PMID:16288470
- SCGB1A1 (secretoglobin family 1A member 1): ISO PMID:9555576
- IL18 (interleukin 18): ISO PMID:19672068
- BNIP3 (BCL2 interacting protein 3): ISO PMID:20157446
- PDGFRA (platelet derived growth factor receptor alpha): ISO PMID:15722379
- NOS3 (nitric oxide synthase 3): ISO PMID:17937862
- MT1A (metallothionein 1A): ISO PMID:8110467
- SFTPA1 (surfactant protein A1): ISO PMID:11472975; ISO PMID:16620381
- PLCD1 (phospholipase C delta 1): ISO PMID:12850505
- PDGFRB (platelet derived growth factor receptor beta): ISO PMID:15722379
- CDKN1A (cyclin dependent kinase inhibitor 1A): ISO PMID:18082050; ISO PMID:9476904
- MMP2 (matrix metallopeptidase 2): ISO PMID:15128910
- IRAK4 (interleukin 1 receptor associated kinase 4): ISO PMID:15622543
- PLAU (plasminogen activator, urokinase): ISO PMID:19099788
- BDNF (brain derived neurotrophic factor): ISO PMID:15821016
- SFTPB (surfactant protein B): ISO PMID:10502556; ISO PMID:11472975
- FAS (Fas cell surface death receptor): ISO PMID:19107989 | susceptibility, ISO PMID:19107989
- MT2A (metallothionein 2A): ISO PMID:8110467
- CFLAR (CASP8 and FADD like apoptosis regulator): ISO PMID:19107989
- IGF1 (insulin like growth factor 1): severity, IDA PMID:17697625
- SFTPD (surfactant protein D): ISO PMID:11472975; ISO PMID:18635887 | resistance, ISO PMID:17158597
- IL6 (interleukin 6): ISO PMID:20663297
- TTPA (alpha tocopherol transfer protein): ISO PMID:12448818
- ARG2 (arginase 2): ISO PMID:9688940
- LPCAT1 (lysophosphatidylcholine acyltransferase 1): ISO PMID:23100171
- NSF (N-ethylmaleimide sensitive factor, vesicle fusing ATPase): treatment, ISO PMID:23995663
- CCN4 (cellular communication network factor 4): treatment, ISO PMID:23481549
- FADD (Fas associated via death domain): ISO PMID:19107989
- SOD2 (superoxide dismutase 2): ISO PMID:2001291
- ARG1 (arginase 1): ISO PMID:9688940
- AGER (advanced glycosylation end-product specific receptor): ISO PMID:17343756 | treatment, ISO PMID:22883037
- MT1X (metallothionein 1X): ISO PMID:8110467
- TNC (tenascin C): ISO PMID:17001473
- PDPN (podoplanin): ISO PMID:12922978
- ALOX5AP (arachidonate 5-lipoxygenase activating protein): ISO PMID:12490039
- AHR (aryl hydrocarbon receptor): EXP from CTD PMID:23337360
- ASL (argininosuccinate lyase): ISO PMID:20805789
- MC2R (melanocortin 2 receptor): ISO PMID:8110467
- EDN1 (endothelin 1): ISO PMID:20589171
- CDK4 (cyclin dependent kinase 4): ISO PMID:18082050
- SFTPC (surfactant protein C): ISO PMID:11472975
- SOD3 (superoxide dismutase 3): IDA PMID:16100289
- BMP4 (bone morphogenetic protein 4): ISO PMID:23236544
- MT-CYB (mitochondrially encoded cytochrome b): ISO PMID:18481000
- BRIP1 (BRCA1 interacting DNA helicase 1): ISO PMID:18948842
- TNF (tumor necrosis factor): ISO PMID:8679214
- TIMP1 (TIMP metallopeptidase inhibitor 1): ISO PMID:15128910
- TNFRSF1A (TNF receptor superfamily member 1A): EXP from CTD PMID:10781441
- ASS1 (argininosuccinate synthase 1): ISO PMID:20805789

Further genes annotated to more specific terms (9):
- NQO2 (N-ribosyldihydronicotinamide:quinone dehydrogenase 2)
- ELANE (elastase, neutrophil expressed)
- SHH (sonic hedgehog signaling molecule)
- HMOX1 (heme oxygenase 1)
- PTCH1 (patched 1)
- FGF2 (fibroblast growth factor 2)
- XDH (xanthine dehydrogenase)
- MIR21 (microRNA 21)
- PDGFB (platelet derived growth factor subunit B)

Identifier: DOID:9007480
Synonyms: Hyperoxias
Parent terms: is a Respiratory Signs and Symptoms
Child terms with annotated genes: Hyperoxic Lung Injury (12)
